Set: serine transport
Species: Homo sapiens
Database: Harmonizome dataset GO Biological Process Annotations 2025
Description: The directed movement of L-serine, 2-amino-3-hydroxypropanoic acid, into, out of or within a cell, or between cells, by means of some agent such as a transporter or pore. (Gene Ontology, GO_0032329)
Link: http://amigo.geneontology.org/amigo/term/GO:0032329
Set type: biological process
Association: gene-biological process associations from curated gene annotations
Measurement: association by literature curation

Genes (7):
- SFXN1 (sideroflexin 1)
- SFXN2 (sideroflexin 2)
- SFXN3 (sideroflexin 3)
- SLC1A4 (solute carrier family 1 member 4)
- SLC38A2 (solute carrier family 38 member 2)
- SLC38A5 (solute carrier family 38 member 5)
- SLC7A10 (solute carrier family 7 member 10)
